Organism: Mus musculus
Source: MSigDB 2026.2.Mm, Mammalian Phenotype Ontology

Members (17):
Acvr2b, Anks6, Ccdc39, Cited2, Dnaaf4, Dnah11, Dnah5, Invs, Lefty1, Lefty2, Megf8, Nkx2-5, Nodal, Pitx2, Rpgrip1l, Tbc1d32, Zic2

Gene set: MP_ABNORMAL_HEART_ATRIUM_ARRANGEMENT
any anomaly in the spatial relationship of the atria to other compartments of the heart
Exact source: MP:0014319
